Organism: Arabidopsis thaliana
Source: UniBind robust binding sites (part 2 of 2)
Method: ChIP-seq peaks with a well-placed motif match, within 1000 bases of a transcription start site

Genes with a site, most supported first, continued:
ABCB14, AT1G06127, ERF11, AT1G28375, GRX480, SYP61, AT1G06173, AT1G06177, AT1G28815, AT1G29270, AT1G29290, PUB17, COR413IM1, AT1G29430, AT1G29435, AT1G29500, AT1G29520, AT1G06297, AT1G06303, JAZ8, AT1G30190, AT1G30320, DLAH, PHV, AT1G30630,
AT1G30640, DIS2, KUP10, AT1G06433, MIR404, ACBP6, PUT2, AT1G31910, AT1G31935, AT1G06473, AT1G31940, PRK, AT1G06527, ATS1, AT1G06537, AT1G32360, TOM2A, PKp3, FdC2, AtLEA4-1, AT1G32930, AT1G33470, ADR1, AT1G33590, GXMT1,
AT1G34220, EPF2, AT1G34418, EMB2756, AT1G34640, AT1G35180, AT1G35181, AT1G35210, AT1G06867, U1.14p, U4.10, HOS10, AT1G35516, CINV1, CDPK2, AT1G35780, ACC1, RAP2.6, MIR5024, AT1G44608, AT1G07287, AT1G45010, AT1G45688, AT1G47610, RKL1,
AT1G48690, AT1G48698, AT1G48745, AT1G48830, AT1G48840, AT1G07513, AT1G48953, AT1G48960, BBX17, AT1G49200, AT1G49210, FUT12, AT1G07587, ABF1, AT1G49740, AT1G49900, BUB3.2, AT1G50020, AT1G50659, AT1G50660, AT1G50930, AT1G51130, LYK3, AT1G07787, AT1G07803,
AT1G52325, AT1G52330, AT1G52510, FRS6, AT1G52540, AT1G52680, LEA7, AT1G52710, AT1G52720, AT1G52825, CDT1, IAA6, AT1G52855, SPA4, AT1G53100, AT1G53110, AT1G53380, AT1G53460, WAG1, AT1G54010, ESP, ATG12A, AT1G54410, AT1G54740, AT1G55152,
AT1G55160, AGP21, AT1G55335, AT1G55360, BCDH BETA1, AT1G55535, AT1G55690, UKL3, AT1G55980, AT1G55990, AT1G56145, AT1G56230, ZIP4, AT1G56660, Cand1, PUP18, AT1G58170, MSL3, EMB1674, AT1G08213, AT1G08217, ZF14, BPEp, PUB19, ARPC3,
CB5LP, AT1G60670, NIK3, AT1G61050, AT1G61165, AT1G61180, FBS1, AT1G61370, BGLU45, AT1G08443, AT1G61880, AT1G61900, AT1G62030, MIR171c, AT1G62045, AT1G62320, AT1G62330, AT1G62480, AT1G62520, AT1G08563, AT1G08567, ACS10, PP2-A11, AT1G63130, CLE14,
AT1G63300, BSK7, YDA, AT1G63810, VHA-E3, AT1G64210, AT1G64405, AT1G64600, AT1G65295, AT1G65690, AT1G65720, GAD2, AT1G65985, CMPG1, MYB20, BGLU22, RGL1, CML23, AT1G66780, AT1G66810, AT1G66820, AT1G08867, AT1G66930, DIN9, SWEETIE,
AT1G67340, AT1G67360, AT1G67365, AT1G67480, REV3, AT1G67530, AT1G67785, AT1G67792, AT1G67880, FKF1, MAP70-1, AT1G68490, CRF10, AT1G08993, PERK9, AT1G68710, RTFL15, AT1G68862, AT1G09043, AT1G69150, CRC, NAP, EXPA1, ZFHD1, AT1G09123,
AT1G70000, AT1G70100, AT1G70160, AT1G70200, AT1G70209, CYCD1;1, AT1G09147, AT1G70220, BCA4, PERK13, AT1G70550, AT1G70600, ABCB26, AT1G70790, AT1G70990, AT1G71000, AT1G71020, MYBL2, PDE338, AT1G71910, AT1G72010, dNK, TFIIIA, AT1G72230, PSY1R,
PUM23, ALAAT2, AT1G09307, JAZ6, GER1, AT1G72620, AT1G72740, TIM23-2, AT1G72755, GTE3, AT1G73160, AT1G73390, LCR65, RABA6a, AT1G73740, BEE3, SS3, AT1G74360, AT1G74370, XXT5, AT1G09493, AT1G74940, FAB1, AT1G75060, AT1G09527,
AT1G75090, AT1G75150, AT1G75160, AT1G09543, BBD1, AT1G09577, CLV1, AT1G75900, CDSP32, AT1G76250, AT1G09623, AT1G76920, PRAF1, AT1G09697, AT1G76980, ACR3, BGAL16, AT1G77420, LACS9, AT1G77670, NIA1, AT1G77890, AT1G09767, TGA7, AT1G78070,
GSTU19, AT1G78400, ATGA2OX1, GGH1, GGH2, BEH4, AT1G78790, AT1G78810, AT1G78990, EMB1135, AT1G79520, AT1G79529, NADP-ME4, DTA4, SGB1, AT1G09937, AT1G79970, PP2-B11, AT1G80165, AT1G80380, AT1G09977, AT1G80520, AT1G80630, AT1G80640, AT1G80690,
AT1G80700, CCR2, WRKY40, AT1G80950, AT1G80960, RHA2B, AT2G01275, AT2G01300, AT2G01310, AT2G01330, At17.1, PIN4, AT2G01422, PFS2, AT2G01600, AT2G01820, EMB975, AT2G04125, BPC1, PTR4, PP2-B10, AT2G02370, LOV1, AT2G02680, PLPB,
AT2G03240, AT2G04505, AT2G03980, AIR3, AT2G04725, AT2G04378, AT2G04380, AT2G04390, AT2G04570, AT2G04805, ZAP1, AT2G05540, AT2G05920, OPR3, CAS1, AT2G07180, MIR396a, AT2G14080, ALDH6B2, APK, AGP9, LCR10, OTP51, AT2G15950, AT2G15960,
COR413-PM1, AT2G06595, KCS9, AT2G06625, PAP10, AT2G16900, LYM2, Kin3, AT2G17240, HSK, CPK6, AT2G06835, AT2G06855, AT2G06865, AT2G17295, TRM26, AT2G17600, NIP2, AT2G17787, ERD7, AT2G17845, AT2G17880, MPK7, PPa2, AT2G18240,
AT2G18360, AT2G18370, AT2G18560, AT2G18630, PNP-A, AT2G18750, AT2G19130, FRK1, CDA1, AT2G19582, PRF1, AT2G19780, OZF1, AT2G07255, GC1, AT2G19960, COV1, PIL5, RIN13, SUR1, EPF1, ERF53, MCM10, SYTA, GRP2B,
AT2G21180, AT2G21210, AT2G07405, XK-1, GRP7, AT2G21670, AT2G21780, RAB7A, SK1, AT2G21990, PROPEP6, AT2G22080, AT2G22220, AT2G22230, AT2G22370, AT2G22380, AT2G22426, SVP, AT2G07850, bZIP6, AT2G22905, AT2G07855, scpl10, SCPL9, AT2G07875,
AT2G23090, AT2G23370, CLF, XLG1, AT2G23690, AT2G23700, AT2G23780, AT2G23910, CNGC6, AT2G23985, AT2G24040, AT2G24280, AT2G24300, AT2G24310, AT2G08025, AT2G24360, RR12, CCP3, AT2G25250, AT2G25460, AT2G25482, DBP1, AT2G25625, GLDP2, AT2G26100,
AT2G26110, ARSK1, ER, AT2G26340, PDE135, HO2, AT2G26690, AT2G26692, BAS1, AT2G26800, FUS12, PAG1, CAM5, EIL1, AT2G27385, AT2G27500, FD3, AT2G08210, CPN60A, AT2G28130, AT2G28140, LOG1, KCS12, AT2G28710, UXS6,
AT2G28770, CXIP4, AT2G28920, AT2G28940, SMO2-2, TUB7, ENOC, AT2G29654, OTP81, AT2G29970, AT2G29995, AT2G30020, AT2G30050, UGT87A2, SIP4, AT2G30362, NET4B, AT2G30550, AT2G30780, AT2G30840, GSTF9, AT2G30925, AT2G30930, AT2G31005, AT2G31010,
AT2G31018, ORP1A, ERF15, AT2G08440, GPX2, AT2G31730, AT2G31740, UGT74D1, AT2G31940, CYS2, AT2G31981, AT2G31990, PTAC18, AT2G32190, AT2G32415, MAPKKK17, GRP23, MIR407, AT2G32970, ATP3, RLP26, AT2G33051, RLP27, RALFL18, AT2G33140,
PKT3, AT2G33390, AT2G33685, PP2CG1, AT2G33705, PHO2, EMB3113, AT2G08630, SPL3, MBAC1, AT2G34010, AT2G34186, AT2G34190, AT2G34510, CCP1, AT2G34580, AT2G34585, AT2G34590, AT2G34610, AT2G34655, PHB, AT2G34930, VSR5, AT2G08735, FEI2,
AT2G35637, scpl28, AT2G08775, AT2G35880, AT2G35900, AT2G36030, AT2G36320, AT2G08790, AT2G08795, AT2G36430, AT2G36440, AT2G36470, AT2G36500, AT2G36810, ABCB1, AT2G37140, ZAT11, AT2G37440, UMAMIT13, AS1, AKR4C8, AT2G38025, AT2G38030, CAC3, AT2G08945,
AT2G08950, DREB19, AT2G38350, AT2G38370, AT2G38410, AT2G38420, CIPK22, AT2G38550, PECT1, ANNAT4, AT2G39110, AT2G09005, AT2G39170, AT2G39210, AT2G39300, ABCG1, AT2G39360, EXO70H2, AT2G39415, AT2G39420, ACR9, BIK1, AT2G09060, AT2G09065, AT2G39865,
AT2G39870, AT2G39950, AT2G39980, AT2G09100, AT2G40008, AT2G09110, ELF4, AT2G40165, GEA6, AT2G09125, AT2G40430, KT2, AT2G40800, MYBC1, AT2G41170, ERD15, ACA4, AT2G09285, TFIIB, AT2G41640, ABCA1, AT2G41705, PGAZAT, OXS2, ZFP8,
AT2G42060, FBH4, AT2G42350, BZIP34, AT2G42450, AT2G42455, CSY3, PDF1, CYP718, AT2G09405, PAR1, AT2G42910, AT2G42970, AT2G42975, AT2G42980, PIF4, AT2G09415, AT2G43150, AT2G43160, AT2G43320, INT1, AT2G43375, AT2G43386, GLX2-1, AT2G43440,
AT2G43540, AT2G43550, MTHFR2, AT2G44230, AT2G44300, AT2G44310, BGLU17, AT2G44500, ASG3, SEC61 BETA, HAM1, AT2G45290, AT2G09620, AT2G09625, AT2G09630, AT2G09635, AT2G45460, GRF9, AT2G09655, AT2G45700, AT2G45710, AT2G45720, AT2G45730, PEX11D, AT2G45750,
AT2G45850, BAM7, ROPGEF4, AT2G46040, AT2G46050, AT2G46060, AT2G46140, AT2G46150, AT2G46170, LRB1, GBF3, AT2G09715, SPA1, CNGC3, PI4K GAMMA 4, RS31a, AT2G46640, HB-7, AT2G46780, POL, AT2G09765, AT2G46940, AT2G46995, MIR408, AT2G47360,
AT2G47370, AT2G47380, AT2G47390, CP12-1, AT2G47440, UNE5, AT2G09905, AT2G47480, AT2G47485, AT2G47790, ABCC4, AT2G47830, Tic20-II, AT2G47844, AT2G47850, AT2G47890, HYP1, MTO1, AT3G01190, AT3G01202, AT3G01300, VMA10, AT3G01400, HB-1, AT3G01490,
AT3G01750, AT3G01810, AT3G01980, ACR6, SRG3, AT3G01095, AT3G02290, AT3G02360, ICME-LIKE2, AT3G02450, AT3G02460, SAMDC, AT3G02677, NBS1, PFA-DSP3, AT3G02910, AT3G01225, MCC1, HSFA1E, CSLD3, AT3G03240, AT3G03440, EDA5, AT3G03790, AT3G03870,
AT3G03990, AT3G04000, AT3G04590, AT3G04640, AT3G04650, AT3G04920, RBK2, AT3G05160, AT3G05270, AT3G05350, RLP30, AT3G05425, AT3G05430, LON4, AT3G05835, ATSK12, AT3G01795, APC11, AT3G05900, AT3G06070, GATL4, AT3G06270, ATG8H, AT3G06470, A/N-InvC,
AT3G01865, AGL91, AT3G06665, AT3G06670, AT3G01895, AT3G06780, BCE2, MFP2, LCR44, AT3G07000, AT3G07760, AT3G02055, SCN1, AT3G08570, ATSIK, AT3G08960, ATERDJ3A, MYB1, AT3G09320, AT3G09580, AT3G09585, AT3G09590, AT3G09595, RVE8, AT3G09630,
AT3G09870, ATB' BETA, PIP5K9, AT3G10015, AT3G10020, AT3G10290, AT3G10300, AT3G10320, NAC052, NUP1, NAP7, AT3G10680, AZG1, SAG20, AT3G11100, AT3G11165, FAD7, AL2, PP2CA, AT3G02395, AT3G02405, AT3G11415, MYB65, TBL8, AT3G11600,
AT3G11640, NHL2, ANT1, AT3G12020, FAD2, RBR1, AT3G12290, ARP5, AT3G12385, AT3G12390, CYSB, AT3G12502, HCHIB, TRFL9, AT3G12620, SAP5, emb2742, AT3G12710, AT3G12830, AT3G02625, AT3G12965, WIP3, AT3G02685, AT3G13433, AT3G13435,
AT3G13480, AGP12, MYB5, AT3G02735, MAPKKK7, AT3G13590, AT3G13600, ABCE1, AT3G13650, AT3G02775, AT3G02785, AT3G13800, RHD3, AT3G13880, EIF4A1, AT3G13930, AT3G14067, AT3G02895, AT3G14220, AT3G14380, AT3G14890, AT3G14960, AT3G15350, AT3G15440, AT3G15450,
AT3G15480, AT3G15534, IAA19, AT3G15548, AT3G15550, AT3G15578, UGT88A1, AT3G16525, RALF23, AT3G03345, TOC120, SWEET16, AAE7, AT3G17120, TAS3, AT3G17250, AT3G03475, MTO3, AT3G17400, NPSN13, AT3G03495, AT3G17680, CNGC19, PAP17, GLN1.3,
AT3G18350, AT3G03745, MKS1, AT3G18773, AT3G03765, AT3G18775, ACT2, KRP6, PUB25, BCAT4, AT3G03925, AT3G19895, AT3G19900, AT3G19910, AT3G19970, UBC19, AT3G20300, GRP5, AT3G20510, AT3G20710, AT3G20720, EIN3, UCNL, AT3G20870, AT3G21140,
BBX32, AT3G21215, MKK5, 4CL5, GLTP3, AT3G04115, DOF2, SGP2, AT3G22800, AT3G22910, AT3G23080, AT3G23300, AT3G04535, AT3G04565, AT3G04575, AT3G23910, BLI, HSP60, GR1, AT3G24190, AT3G24490, AT3G24518, AT3G24715, ICK3, AT3G24929,
RIN4, AAPT2, AT3G25640, IDL1, AT3G25715, AT3G25716, AT3G25870, HMT-1, CYP71B23, AT3G26395, EIF4B1, AT3G26445, ICE1, AT3G26750, AT3G27050, AT3G27090, AT3G27210, ATN1, ATPK7, AT3G27590, AT3G05275, AT3G27884, GATL10, AT3G28720, AT3G29000,
AT3G05705, AT3G29240, UGD2, AT3G05945, MYB121, AT3G30390, ERD5, LTPG2, AT3G44100, NEK6, NIT1, AT3G06845, FAR4, ADT4, AT3G44955, AT3G45310, AT3G45320, DOF6, AT3G45638, MPK3, AT3G45730, AT3G45740, AT3G46450, AT3G07435, AT3G46540,
AT3G07505, MIR5651, AT3G46845, AT3G07705, AT3G47295, ASN1, AT3G47341, AT3G07765, LHCA4, MDH, AT3G47560, AT3G47570, TCP14, PYE, CEP3, AT3G07975, AT3G48510, CYP94B3, KING1, AAE3, AT3G49320, AT3G49330, AT3G49820, ARLA1C, AT3G49930,
CYCD3;3, KICP-02, AT3G50400, AT3G50840, HB28, AT3G50895, AT3G50900, PLP3a, LTI30, AT3G51130, AT3G08185, AT3G51180, AT3G51230, F3H, AT3G51370, WNK5, AT3G51670, AT3G51750, G4, SAC8, AT3G51950, AT3G52060, AT3G52070, AT3G52072, AT3G52075,
chx28, AT3G08230, AT3G52105, PUB22, AT3G52460, AT3G52920, AT3G52990, AT3G53220, AT3G53380, AT3G53390, RBL4, AT3G54000, AtIPCS1, PTR1, AT3G54200, AT3G08405, AT3G54500, AT3G54510, AT3G54740, AT3G08430, AT3G08435, AT3G54880, ABCG16, TT5, AT3G08480,
AT3G55390, AT3G55430, MYB109, PROT2, CSLA14, AT3G56160, CAN, AT3G56210, AT3G56230, AT3G56260, AT3G56270, AT3G56350, AT3G56360, AT3G56720, AT3G08715, AT3G56760, AREB3, AT3G56930, AT3G57020, AT3G08835, AT3G57070, AT3G08905, AT3G08915, VLN3, AT3G57480,
CPK32, SCE1, LBD29, AT3G58640, MBF1B, AT3G09145, WRKY69, CSY2, AT3G58760, AT3G59080, TXR1, AT3G59290, AT3G59300, UTR6, AT3G09245, ARGOS, AT3G60070, AT3G60075, AT3G60080, AT3G09355, AT3G60110, BGLU16, AT3G60150, ATL4, AT3G09395,
AT3G60450, VAP27-1, AT3G60690, AT3G60700, AT3G60920, PP2-A13, BAP1, MYB17, AT3G61410, RRP41, CRF6, AT3G09685, AGP20, AT3G61826, AT3G61829, AT3G61920, AT3G61960, AT3G61962, AT3G62070, AT3G62080, AT3G62120, LCD, AT3G62160, AT3G09815, AT3G62590,
ATERDJ3B, MYB11, AT3G62630, AT3G62640, AT3G62650, GATL7, ATL5, AT3G62940, AT3G62950, TIR1, AT3G62990, GID1B, EDL3, AT3G63070, AT3G63093, AT3G09935, BIL4, AT4G00085, AT4G00090, AT4G00200, AT4G00300, AT4G00305, RLK4, AT4G03585, AT4G03595,
GPAT8, SK32, ANL2, ECA2, AT4G00905, PYL7, AT4G03845, CPL3, AT4G01110, GBF2, AT4G01140, AT4G01150, AT4G01870, NFU1, STS, AT4G04065, PARP2, AT4G02410, AT4G02420, AT4G02540, AT4G02550, AT4G02555, AT4G04205, AT4G04285, UBQ14,
AT4G04335, AT4G02940, AT4G03010, MIR826a, AT4G03040, MIR826b, RBP-DR1, AT4G03113, XTH9, AT4G03340, AT4G04515, AT4G04535, SRF3, AT4G04625, FIB, APR1, AT4G04925, AT4G05018, AT4G05070, AT4G05071, SAPX, SUB1, CRY1, GRF1, AT4G09630,
AT4G10360, AT4G10613, AT4G10910, AT4G10930, UGE5, NDPK3, AT4G11020, BTI2, AT4G05865, AT4G05870, AT4G11355, RHA1B, MIR8172, AT4G12000, AT4G12005, GAE5, AT4G12690, AT4G12710, NUDT7, MHK, AT4G13110, LRX3, NIG, AT4G13540, AT4G13620,
AT4G13820, J20, SHM4, AT4G13990, SBP1, AT4G14350, AT4G14380, HCD1, AT4G14490, AT4G14500, IAA14, AT4G14930, CCT2, ABCG42, AT4G06295, BBX30, CYP705A1, CYP702A6, ATB' GAMMA, UGT84A1, UMAMIT38, AT4G15545, AT4G15630, AT4G16105, AT4G16146,
NAR1, AT4G16442, ATG8F, AT4G16560, AT4G16640, U1.11p, AT4G06425, ACX1, FIP2, AT4G17080, AT4G17100, AT4G17215, AT4G17430, AT4G17440, ERF-1, AT4G17612, AT4G17680, MYC4, AGD8, AT4G17975, NAC071, AT4G18030, AT4G18180, AT4G18280, AT4G18340,
AT4G18425, AT4G06825, AT4G18630, BIN2, AT4G18810, AT4G18815, AT4G06850, OFP5, NIP1;2, ERD3, AT4G19160, AT4G19200, AT4G19220, AT4G06880, AT4G19450, AT4G19975, PTAC9, AAH, AT4G20250, PCAP1, AT4G20880, GA2OX8, AT4G21215, B70, B120,
CRK29, AT4G07020, VAL3, BGLU47, PRXR1, KT2/3, AT4G22290, AT4G22350, AT4G22360, AT4G22530, TPPG, AT4G22610, MYB85, AT4G22730, AT4G22790, AT4G07105, AT4G22820, AT4G22960, TRM11, AT4G23030, AIRP1, WRKY29, AT4G23670, DIR6, AT4G23730,
AT4G23870, AT4G23915, AT4G24060, ALL1, AT4G24090, AT4G24130, AT4G07285, AT4G24805, TPD1, AT4G25315, AT4G25320, AT4G07375, AT4G25410, AT4G25433, AT4G07395, DREB1A, CBF1, RS40, SLK1, ACYB-2, AT4G25580, AT4G25620, AT4G25670, AT4G25680, AT4G25690,
GPP1, D6PKL1, FIM1, AT4G26940, AT4G27020, FADA, AT4G27280, BBX28, AT4G07805, VIIIB, AT4G27380, RD26, CIP7, RMA3, AT4G07865, AT4G27510, PEL1, TAP38, UBC9, TET7, MYB41, ULT1, AT4G28230, RMA2, AAC3,
A7, CKL6, NPGR2, YUC8, AT4G28840, AT4G28870, ckl3, AT4G29020, AT4G08055, HXK1, PFK1, NAC075, AT4G29310, AT4G30060, VLN4, AT4G30350, AT4G30400, AT4G30600, BRS1, AT4G30650, AT4G08415, AT4G31070, AT4G31075, AT4G31080, AT4G31140,
WRKY18, AT4G08585, AT4G08595, AT4G31960, AT4G08635, HSL1, PANK2, AT4G32190, AT4G32230, AT4G32330, TIFY8, AME3, nPAP, AT4G32870, GAMMA-VPE, AT4G33170, AT4G33180, AT4G08775, FAB1A, BAK1, AT4G33467, BCA5, OST1, AT4G08865, AT4G34090,
CER9, UGT73B3, UGT73B1, AT4G34140, AT4G34150, AT4G08955, XLG2, AT4G34600, SSR16, AT4G34630, SQS1, SQS2, ADC2, AT4G09015, AT4G09045, AT4G09055, AT4G34800, AT4G34960, SLP2, AT4G35025, AT4G35030, bZIP19, HIPP25, AT4G35080, LOG5,
AT4G35270, AT4G09145, TMT2, CLC-E, AKR2, RKD5, AT4G35660, AT4G09235, AT4G35670, AT4G35690, AT4G35720, STY17, AT4G35785, PLDDELTA, ACO1, AT4G35840, AT4G35880, CSDP1, AT4G36032, HAM4, BEH2, AT4G36820, AT4G36850, AT4G36980, PLP1,
AT4G09485, CYP81D4, AT4G37380, AT4G37435, AT4G37440, AGP18, SRFR1, AT4G09575, AT4G37690, SQE3, AT4G37895, EDA40, EXLA2, AT4G38401, AT4G38405, AT4G38410, MYB4, AT4G38670, ROC1, AT4G38810, AT4G38950, BBX19, AT4G39040, VHA-A3, AT4G39195,
APL3, AT4G39230, AT4G39235, CESA2, WRKY13, AT4G39670, AT4G09915, CYP79B2, AT4G09985, AT4G39985, RABA4B, AT4G40040, AT4G40042, LAC8, AT5G01215, AT5G01225, AT5G00745, LAX1, TAAC, AIRP2, LECRKA4.2, AT5G00785, AT5G01720, AT5G01760, AT5G01780,
WRKY62, AT5G01910, STN8, AT5G02090, UNE18, AT5G02240, DPA, HSC70-1, AT5G02550, PRR7, AT5G02815, RHL2, AT5G00900, AT5G03030, IMPA-9, LPPgamma, AT5G03130, DIP2, AT5G03285, IDH-V, AT5G03330, AT5G03510, RABC2A, AT5G03545, AT5G03560,
IREG2, FBA4, HSFA3, AT5G04250, AtRZ-1c, NAC2, MTM2, DME, AT5G04730, UBC22, CEV1, AT5G05180, AT5G05330, LAC12, PAI2, PIRL1, UGT76C2, AT5G05880, DFB, AT5G05985, PRA1.A2, GPAT7, MYB33, AT5G06270, AT5G06400,
AT5G06440, NF-YA10, ABCG22, AT5G06560, WCRKC1, AT5G06700, AT5G06970, AT5G06980, AT5G07080, RBL3, EMS1, RBOHA, AT5G07400, AT5G07820, DGK1, AT5G08075, SYP132, BIM1, MIR162a, NF-YB12, MIR834, AT5G08630, FLS1, AT5G09630, SCPL19,
AT5G09876, AT5G10020, TGA4, ANNAT7, AT5G10235, GRF6, AT5G01825, HK5, AT5G10770, CIPK5, AT5G11080, SPS2F, APT5, AT5G11225, AT5G11250, AT5G11420, GulLO3, AT5G11550, AT5G11700, AT5G11710, AT5G11930, AT5G12043, AT5G12050, AT5G12410, AT5G12850,
AT5G12930, EML3, AT5G13030, SAG29, AT5G01975, AT5G13181, AT5G01985, AT5G01995, AT5G02015, AT5G13240, AT5G02075, AT5G13260, SFC, AT5G13310, AT5G02085, PBS3, IQD11, SULTR4;1, ZIFL1, AT5G13890, AT5G13900, TT4, EXO70C2, NAC084, AT5G14035,
AT5G14350, RGLG2, AT5G14470, AT5G14770, FDH, AT5G15220, AT5G15260, AT5G15265, AT5G15320, AT5G15420, AT5G15430, LNG1, AT5G15700, AT5G15710, AT5G15740, AT5G15745, AT5G02465, MIR865, AT5G15843, PCME, AT5G15950, AT5G02495, AT5G16170, AT5G16200, CAC1,
AT5G02555, KAN, AT5G16720, AT5G16730, AT5G16920, ARFB1B, AT5G17070, AT5G17180, AT5G17190, SDG40, AT5G17350, AT5G17650, AT5G02775, AT5G02785, CSA1, DAR4, SAUR24, AT5G18130, AT5G18230, AT5G18245, AT5G02885, SIP1;2, AT5G18500, CHR17, AT5G18630,
AT5G18650, APL1, AT5G19230, AT5G19290, CLT1, AT5G19390, TUA5, AT5G19870, AT5G19875, AT5G20110, AT5G20190, SPS1F, Toc90, AT5G20310, AT5G20740, MIR1888a, AT5G21100, AT5G21105, AT5G21960, AT5G21280, TPR7, WRKY38, ADT5, AT5G22785, AT5G22820,
MGT10, AT5G03535, AT5G22850, HTB2, SCPL34, AT5G23240, AT5G23280, AT5G23380, PDR2, AT5G23760, TUB8, AT5G23870, SLAH3, AT5G03685, AT5G24080, AT5G24100, ABIL3, AT5G24355, IRE1-1, AT5G24460, VSP1, AT5G24810, AT5G24820, COL4, CIPK25,
AT5G03915, CYP71B11, CYP71B12, AT5G03955, AT5G25360, RD22, AT5G25625, AT5G25820, AT5G04125, GATA12, IAA28, AT5G25930, AT5G26010, AT5G26160, AT5G04205, AT5G26220, AT5G26260, AT5G26740, AT5G26700, AT5G26770, AT5G04345, TPR3, SFP2, AT5G27370, DEG14,
AT5G04595, AT5G04605, AT5G27950, AT5G28500, GUS3, AT5G35100, AT5G35180, AT5G36920, ARF8, AT5G05455, AT5G37440, AT5G37540, AT5G37550, TCH2, AT5G05585, AT5G38005, AT5G38510, AT5G38520, AT5G38710, AT5G39000, PMAT1, EDL2, AT5G39570, CDF2, AT5G39865,
AT5G40140, UMAMIT40, AT5G40250, AT5G40270, AT5G40340, SIP1, U6acat, AT5G40400, AT5G40470, AT5G40645, SDH2-2, AT5G40690, AT5G40700, AT5G40710, G6PD6, PHB3, SYN2, AT5G06085, AT5G41400, AT5G41401, BTI3, AT5G41605, AT5G41612, RGTA2, AT5G41890,
MIR166e, AT5G41908, WNK8, BG_PPAP, AT5G42110, PER64, AT5G42620, AOS, AT5G42740, DFR, IPK1, AT5G42840, SCP2, AT5G42895, AT5G43100, ZF3, AT5G43403, AT5G43535, AT5G43570, AT5G43620, AT5G43830, CAD1, AT5G44390, AT5G44410, DUR,
AT5G45180, AT5G45190, AT5G45280, AT5G45480, AT5G45490, AT5G45790, CIPK20, AT5G46040, AT5G46105, AT5G06835, AT5G46520, ABCB7, AT5G46610, AT5G46620, AT5G46630, AT5G46710, AGD9, BOU, AT5G46810, AT5G46900, AT5G47050, AT5G06935, AT5G06945, AT5G47190, RAB1A,
ERF2, AT5G06965, AT5G06985, HAT2, AT5G06995, AT5G07005, AT5G47380, TIP2;3, AT5G07015, AT5G47635, NF-YB2, NSP5, AT5G48190, AT5G48200, AT5G48320, RUG2, AT5G48385, AT5G07095, AT5G07105, AT5G48412, AT5G48480, AT5G48540, AT5G48620, AT5G48640, AT5G48650,
AT5G49170, AT5G49430, AT5G49435, CP1, RUS6, AT5G50000, AT5G50360, AT5G50361, AT5G07635, AT5G50443, CLPC1, ATTPPA, AT5G51670, AT5G07745, AGL71, AT5G51880, AT5G51980, CYP96A4, AT5G52430, HCF106, AT5G52550, USP, BETA-OHASE 2, AT5G52580, AT5G53140,
AT5G53410, AT5G53420, AT5G07995, AT5G53710, AT5G53720, AT5G53740, AT5G53900, AT5G53990, AT5G08125, AT5G54165, ATM2, AT5G54300, BBX29, FQR1, Fh5, G18F, THI1, AT5G54850, AT5G54855, AT5G54940, AT5G54950, MAPKKK15, SUMO3, AT5G55180, MAP65-1,
AT5G55510, AT5G55790, AT5G55800, D6PK, AT5G55960, AT5G55970, LLG1, AT5G56350, AT5G56880, AT5G57010, AT5G57070, PAP28, AT5G08715, TCH4, AT5G57610, AT5G57670, AT5G57790, CER3, AT5G57885, AT5G57887, AT5G58000, WNK4, CHX25, PSY1, AT5G58660,
cPT5, AT5G59000, COPT1, TOPP2, HAI1, UXS3, LTP3, AT5G59480, AT5G59500, MIR172e, RTFL5, AT5G59540, RDUF2, BOA, AT5G59700, AT5G59790, TMO6, RIP5, PDIL1-4, AT5G60650, AT5G60710, AT5G08970, ABCF1, AT5G61260, AT5G61330,
AT5G61340, TOC1, ACHT5, AT5G61560, AT5G61570, AT5G61590, ML1, AT5G09040, AT5G09045, ARF2, AT5G62030, AT5G62130, MIR399c, AT5G62200, AT5G62210, EB1B, AT5G62560, AT5G62570, AT5G62573, AT5G09085, HA11, AT5G62910, AT5G63490, AT5G63500, GAMMA CAL1,
GSA1, FLS5, AT5G63620, AT5G63700, AT5G63710, ARI15, DGK2, NAC102, BGAL10, UVR8, AT5G63990, PSAN, SAC51, AT5G64505, TIN1, AT5G09200, AT5G09205, XYL4, AT5G64650, RGF9, WRKY51, ACX2, AT5G65120, GCL1, AT5G09385,
AT5G65480, AT5G65535, AT5G65540, bHLH093, AT5G09455, AT5G65910, AT5G65925, CHY1, AT5G65950, ATGRIP, STR16, MIR170, MAN7, AT5G66600, DAR3, AT5G09665, AT5G66675, DGL1, AT5G09695, AT5G66780, AT5G66860, ABA1, EPS1, AT5G67170, IRX15-L,
AT5G09845, AT5G67220, IRX14-L, AT5G09895, AT5G67390, NPY3

Transcription factor: MYB3 (myb domain protein 3)
